# Intracranial Embolism and Thrombosis

Organism: Rattus norvegicus
Source: Rat Genome Database disease ontology annotations
Evidence codes: ISO sequence orthology

Embolism or thrombosis involving blood vessels which supply intracranial structures. Emboli may originate from extracranial or intracranial sources. Thrombosis may occur in arterial or venous structures.

Genes annotated directly (2):
- Plat (plasminogen activator, tissue type): ISO from CTD PMID:7482654
- Plau (plasminogen activator, urokinase): ISO from CTD PMID:9403446

Further genes annotated to more specific terms (22):
- F2 (coagulation factor II, thrombin)
- F3 (coagulation factor III, tissue factor)
- F5 (coagulation factor V)
- F9 (coagulation factor IX)
- Fbn2 (fibrillin 2)
- Gp1bb (glycoprotein Ib platelet subunit beta)
- Gpx3 (glutathione peroxidase 3)
- Hmox1 (heme oxygenase 1)
- Itga2b (integrin subunit alpha 2b)
- Itgb3 (integrin subunit beta 3)
- Kif11 (kinesin family member 11)
- Kl (Klotho)
- Klkb1 (kallikrein B1)
- Mthfr (methylenetetrahydrofolate reductase)
- Proc (protein C, inactivator of coagulation factors Va and VIIIa)
- Pros1 (protein S)
- Serpinc1 (serpin family C member 1)
- Serpind1 (serpin family D member 1)
- Stxbp2 (syntaxin binding protein 2)
- Thbd (thrombomodulin)
- Tlr2 (toll-like receptor 2)
- Vwf (von Willebrand factor)

Identifier: DOID:9005741
Synonyms: Brain Embolism and Thrombosis; Cerebral Embolism and Thrombosis
Parent terms: is a thrombosis; is a cerebrovascular disease; is a Thromboembolism
Child terms with annotated genes: intracranial thrombosis (23); intracranial embolism (1)
